Compound: PD134476
Species: Homo sapiens
Database: Probes & Drugs

Targets (4):
- KIT (KIT proto-oncogene, receptor tyrosine kinase): cellular pActivity 5.53
- KDR (kinase insert domain receptor): cellular pActivity 5.49
- PDGFRB (platelet derived growth factor receptor beta): cellular pActivity 6.66
- PDGFRA (platelet derived growth factor receptor alpha): cellular pActivity 7.82
